methylase
Homo sapiens, Harmonizome dataset GeneRIF Biological Term Annotations

Catalysis of the transfer of a methyl group to an acceptor molecule. (Gene Ontology, GO_0008168)

Set type: biological term
Association: gene-biological term associations from literature-supported statements describing functions of genes
Measurement: association by literature curation

Genes (11):
- NSD2 (nuclear receptor binding SET domain protein 2)
- METTL3 (methyltransferase 3, N6-adenosine-methyltransferase complex catalytic subunit)
- REST (RE1 silencing transcription factor)
- SETDB1 (SET domain bifurcated histone lysine methyltransferase 1)
- CBX5 (chromobox 5)
- EHMT2 (euchromatic histone lysine methyltransferase 2)
- DNMT1 (DNA methyltransferase 1)
- CDYL (chromodomain Y like)
- EZH2 (enhancer of zeste 2 polycomb repressive complex 2 subunit)
- MBD1 (methyl-CpG binding domain protein 1)
- SETMAR (SET and mariner transposase domain methyltransferase)
